FATZ binding
Xenopus tropicalis, Gene Ontology annotations

Binding to a member of the FATZ family of proteins, filamin-, actinin-, and telethonin-binding proteins of the Z-disc of striated muscle. FATZ proteins are located in the Z-disc of the sarcomere and are involved in a complex network of interactions with other Z-band components.

Identifier: GO:0051373
Synonyms: calsarcin 1 binding; calsarcin 2 binding; calsarcin 3 binding; calsarcin binding; FATZ 1 binding; FATZ 2 binding
Parent terms: is a cytoskeletal protein binding
Aspect: molecular function
Evidence codes: IBA biological aspect of ancestor

Genes annotated directly (3):
- myoz3 (myozenin 3): enables, IBA
- myoz1 (myozenin 1): enables, IBA
- myoz2 (myozenin 2): enables, IBA
